ZSCAN32 (zinc finger and SCAN domain containing 32)
Homo sapiens, ChEA3 tissue library, upper GI

Content: genes co-expressed with the factor in samples of this tissue

Co-expressed genes (300):
FABP5P2 EEF1GP8 RP11-270C12.3 RPL5P11 RPL7AP34 RP11-572F4.1 AP000361.2 CTD-2651B20.2 HLA-DRB6 RP11-106J23.1 RP11-16E23.4 ARMH3 RPS2P24 SNCG RP11-140L24.3 TMEM100 SURF2 MIA SPRY4 NDST4 PDE11A MCTS2 CYS1 RIMKLBP2 ZNF415
CLCF1 RPL5P14 CCDC102A SLCO1C1 PMS2CL NT5C3A TEX56P SMIM3 SHISA7 SLC25A46 RP5-1028K7.3 SIRPB1 RGR ATP1B4 RP11-244E17.1 EIF4ENIF1 RCC1L RP11-706O15.8 PECR RP11-15H20.8 MTFR1L AIPL1 TERB2 SMIM13 CLTCL1
FGF18 RPL7AP31 RP11-883G10.1 POTEJ KRT42P ATXN7L1 P4HTM ILKAP RPL4P6 DENND4B RHOBTB1 FAM50B POGLUT2 RP11-624D20.1 RPL23AP34 RP11-734J24.1 RRAGD MSTO1 C1QTNF5 TMSB10P2 BTNL2 NOSIP RPL23AP2 RPL13AP23 AC005086.2
SNN HSPA12A HSPB1P1 LRRC37A6P RPUSD1 PSMB8 CDKN1B RP11-864I4.1 SCNN1D IMPDH1 PPP2R5A RPL21P43 SLC16A12 TBX2 UTP14C RP11-64K12.1 ASPSCR1 ZNF540 CTD-2550O8.7 CH17-431G21.1 NUP85 TESPA1 RPL29P25 RP11-324J13.1 CHSY1
CCNY TUBAP2 STIMATE-MUSTN1 VPS4A MEX3B ST20-MTHFS AC092933.3 TMEM256-PLSCR3 ARMC7 RP11-2H8.4 RP11-405L18.4 SP110 TSHZ3 RPL10AP3 C10orf143 CHIT1 CHST7 ZNF526 JAKMIP3 ZW10 CRK EHD1 AMOT SELENON LIG4
TFPT CYP3A43 FAM178B PTPRE EIF2AK4 CARD9 ZRANB1 HSD17B12 CR1 LRP1B TECTA ARK2C GNB1L RPL21P17 BGLAP KLRC1 FAM124A RRN3P1 DZIP1 E2F4 MRPL36 MTRF1L SLC44A3-AS1 PNRC2 INHCAP
CISH PAIP2B RPSA2 CHMP4A RPS7P10 TMEM64 HOXA9 ARL6IP4 TRIM52 TAFA2 FBLIM1 CABCOCO1 NRSN2 FBXO41 GNB3 NUMA1 DGAT2 EFNA4 APH1B PSMG3 RLF SNTB2 RAB28P5 ZNF253 RPL35P2
PSMB2 SLC38A6 PRKAR1B SCIMP DDX47 DCAF15 CCNG2 FOXF2 KIAA1549L GADD45GIP1 PLA2G15 TCTN2 ADPGK STN1 L3HYPDH LRRC37A3 ZNF43 TTLL3 OCRL SARS2 RP11-574E24.3 NPTXR ZNF334 SLC2A14 RPL23AP52
LCA5 TRIM3 RP11-211G3.2 PDE4DIPP4 SMAD9 WRAP73 ZNF384 RP11-382B18.5 RIMOC1 TMEM9 RP11-61L23.2 BOLL SDR16C6P CECR7 IDO2 NUDT3 PARG ESR2 CH17-13I23.3 ERLEC1P1 INPP1 SH3GLB1 HCN1 PIF1 CGGBP1
MTCO2P22 ZSWIM8 MFAP4 APOL3 GOLGA8M RP4-669P10.19 RP11-485M7.1 GLUD1P6 RRAGA ANXA8L1 ST7 FIGN RAC1P5 RPL17P2 RP11-365D23.2 STRIP1 VPS11 SCO2 ATF7 KRABD4 PRMT7 RP11-1152B5.1 ZDHHC20P3 VPS35P1 SLC5A10
RP11-681H10.1 ST6GALNAC4P1 PHYHIP RP11-471J7.1 ANKS1B ATG13 AC019181.3 ZNHIT6 UHMK1 SFT2D1 CTD-2265D6.2 ZBED1 F2R GTF2H2C SCARB1 C11orf98 CHMP6 KLF7 FAM86B1 NT5DC2 PCBP2 RPS3P7 IDO1 VN1R74P NUFIP1P1
ZBTB35 RP4-566D2.1 HTR2A RP11-15B24.5 FCRLA UIMC1 AC005307.3 RP11-1070B7.1 FOXRED1 RP11-453E17.3 EARS2 TAOK1 EEF1GP5 LDHAP4 LAMP2 ABCF2 AARSD1 GLT8D2 RP11-496H1.1 ANKRD18CP CLEC2B MUL1 USP32P2 SSNA1 ZNF410
